# Mitochondrial DNA mutation

Organism: Homo sapiens
Source: DisGeNET, all sources
Class: Congenital Abnormality

Score below 0.1, mostly text-mined (25):
MT-CO1, MT-ND3, GJB2, MT-ND6, MT-TL1, ACTB, AQP4, CA8, COX8A, INS, MT-CYB, MT-ND2, MT-ND4, NR4A2, NOTCH3, NPTX2, PGD, PIK3CA, PIK3CB, PIK3CD, PIK3CG, RXRA, TRI-AAT9-1, COQ7, YARS2

UMLS: C0948444
